Relations of Homo sapiens KLK9 in MSigDB transcription factor motif sets, through Pathway Commons

KLK9 has its expression controlled by ALX4; CEBPB; CEBPD; HMGA1; ITGAL; OR5I1; PITX2; REL; RELA; STAT1.